Organism: Rattus norvegicus
Source: Gene Ontology annotations
Aspect: molecular function
Evidence codes: IBA biological aspect of ancestor; IDA direct assay; IEA electronic annotation; IMP mutant phenotype; ISO sequence orthology

Genes annotated directly (7):
- Slc22a3 (solute carrier family 22 member 3): enables, IEA; ISO
- Slc22a8 (solute carrier family 22 member 8): enables, IDA PMID:17616214
- Slc22a4 (solute carrier family 22 member 4): enables, IDA PMID:17616214; IBA; IEA; ISO
- Slc22a21 (solute carrier family 22 (organic cation transporter), member 21): enables, IEA
- Slc22a2 (solute carrier family 22 member 2): enables, IDA PMID:10889205; IDA PMID:9808712; IEA; ISO
- Slc22a1 (solute carrier family 22 member 1): enables, IDA PMID:10570053; IDA PMID:11502595; IDA PMID:17567940; IDA PMID:17616214; 5 more
- Slc22a5 (solute carrier family 22 member 5): enables, IMP PMID:10454528; IDA PMID:10636865; IDA PMID:12644265; IDA PMID:17616214; 3 more

Further genes annotated to more specific terms (12):
- Slc25a19 (solute carrier family 25 member 19)
- Slc16a9 (solute carrier family 16, member 9)
- Slc25a19l1 (solute carrier family 25 member 19 like 1)
- Slc6a14 (solute carrier family 6 member 14)
- Slc6a12 (solute carrier family 6 member 12)
- Slc22a15 (solute carrier family 22, member 15)
- Slc25a20 (solute carrier family 25 member 20)
- Slc25a29 (solute carrier family 25 member 29)
- Slc6a20b (solute carrier family 6 member 20b)
- Slc6a20a (solute carrier family 6 member 20a)
- Slc44a4 (solute carrier family 44, member 4)
- Slc22a16 (solute carrier family 22 member 16)

GO term: quaternary ammonium group transmembrane transporter activity
Enables the transfer of quaternary ammonium groups from one side of a membrane to the other. Quaternary ammonium groups are any compound that can be regarded as derived from ammonium hydroxide or an ammonium salt by replacement of all four hydrogen atoms of the NH4+ ion by organic groups.
Identifier: GO:0015651
Synonyms: quaternary amine transmembrane transporter activity; quaternary ammonium compound transporter activity
Parent terms: is a transmembrane transporter activity
Child terms with annotated genes: amino-acid betaine transmembrane transporter activity (6); carnitine transmembrane transporter activity (8); O-acyl-L-carnitine transmembrane transporter activity (2); thiamine pyrophosphate transmembrane transporter activity (3)
